GOBP_NEGATIVE_REGULATION_OF_MUSCLE_CONTRACTION
Homo sapiens, MSigDB 2026.2.Hs, GO biological process

negative regulation of muscle contraction

Exact source: GO:0045932

Members (20):
TNNT1 SOD1 CALCA ADCY10 MIR153-1 GRK2 ADRB3 MIR30E DOCK4 DOCK5 SRI BIN1 PIK3CG ZC3H12A RGS2 INS ATP2A1 STUB1 PRKG1 ADRA2A
